Organism: Homo sapiens
Source: Enrichr library COMPARTMENTS Curated 2025
Set type: proteins located in a subcellular compartment
Resource: https://compartments.jensenlab.org/Search

Genes (9):
- BCAS4 (breast carcinoma amplified sequence 4)
- DTNBP1 (dystrobrevin binding protein 1)
- BLOC1S6 (biogenesis of lysosomal organelles complex 1 subunit 6)
- BLOC1S1 (biogenesis of lysosomal organelles complex 1 subunit 1)
- BLOC1S5 (biogenesis of lysosomal organelles complex 1 subunit 5)
- BLOC1S4 (biogenesis of lysosomal organelles complex 1 subunit 4)
- SNAPIN (SNAP associated protein)
- BLOC1S2 (biogenesis of lysosomal organelles complex 1 subunit 2)
- BLOC1S3 (biogenesis of lysosomal organelles complex 1 subunit 3)

Set: BLOC-1 COMPLEX
